# succinate-hydroxymethylglutarate CoA-transferase activity

Organism: Canis lupus familiaris
Source: Gene Ontology annotations
Aspect: molecular function
Evidence codes: IEA electronic annotation

Catalysis of the reaction: 3-hydroxy-3-methylglutarate + succinyl-CoA = (3S)-3-hydroxy-3-methylglutaryl-CoA + succinate.

Genes annotated directly (1):
- SUGCT (succinyl-CoA:glutarate-CoA transferase): enables, IEA

Identifier: GO:0047369
Parent terms: is a CoA-transferase activity
